DNA synthesis involved in DNA repair
Sus scrofa, Gene Ontology annotations

Synthesis of DNA that proceeds from the broken 3' single-strand DNA end and uses the homologous intact duplex as the template.

Identifier: GO:0000731
Parent terms: is a DNA biosynthetic process; part of DNA repair
Child terms with annotated genes: meiotic DNA repair synthesis (2); DNA synthesis involved in UV-damage excision repair (1)
Aspect: biological process
Evidence codes: IBA biological aspect of ancestor; IEA electronic annotation

Genes annotated directly (3):
- POLA1 (DNA polymerase alpha 1, catalytic subunit): involved in, IBA
- POLD4 (DNA polymerase delta 4, accessory subunit): involved in, IEA; IBA
- WRNIP1 (WRN helicase interacting protein 1): involved in, IBA; IEA

Genes annotated directly: involved in, IEA (6):
- CDKN2D (cyclin dependent kinase inhibitor 2D)
- HROB (homologous recombination factor with OB-fold)
- POLD1 (DNA polymerase delta 1, catalytic subunit)
- POLE (DNA polymerase epsilon, catalytic subunit)
- POLH (DNA polymerase eta)
- WRN (WRN RecQ like helicase)

Further genes annotated to more specific terms (3):
POLD3, SPATA22, SYCP1
